Organism: Gallus gallus
Source: miRDB v6.0
Method: targets predicted by MirTarget, scored from 50 to 100; a score above 80 is most likely real

Predicted targets, score 80 to 90 (170):
AADAT ABHD17B ADAM22 ADAMTSL3 ADGRL3 ALPK2 ANGEL1 ANTXRL AP3B1 ARGLU1 ARL11 ARRDC3 ATCAY ATXN2 AUH BBX BCR BEND4 C2orf50 C5 CACNA1E CADNL CALHM4 CARF CCSER1
CD200R1B CHL1 CIB3 CLDN20 CNR1 CPNE4 CSMD1 CZIB DAB2IP DCK DDX60 DENND3 DEPDC1B DLG5 DLK2 DR1 DTNBP1 ECT2 EFCC1 EPB41L3 EPHA5 FAM155A FAM78A FASN FBXO3
FEM1B FGF13 FRMPD4 FST GABRR2 GALK1 GIN1 GINS3 GNAQ GOLPH3 GOPC GTPBP6 HECTD1 HIPK3 HIVEP3 HMGCS1 HOMER1 HOXA9 IDS INPP4B INPP5A ITGB4 JAKMIP2 KAT6B KCNG4
KDM7A KLF7 KPNA3 LIN52 LOC101751545 LOXL1 LRIT2 LRRC7 LSM12 MAN1A2 MAP2K6 MARCHF11 MCU MED19 MIDEAS MPHOSPH8 MRRF MSI2 MYO9B N4BP2 NADK NAP1L4 NCOR2 NEBL NEMP2
NFIA NR2F6 NRIP1 NRXN3 OSBPL11 PCDH10 PDCD1LG2 PDYN PHKA1 PIN1 PLG PLXNA2 POPDC3 POU2F1 PPARA PTH RAB11FIP4 RAD51B RALGPS1 RANBP3L RB1CC1 RBM12 RICTOR RNF103 RNPC3
RORA RPRD1A SARNP SCAF8 SCN3A SCT SENP8 SEPTIN8 SETD7 SGCB SLC13A1 SLC6A18 SLCO1A2 SLCO3A1 SMPD4 SMTNL2 SSFA2 STAMBPL1 STRBP SYT4 TBC1D4 THUMPD1 TKT TLL1 TMEM132B
TMEM150B TNFSF13B TPM1 TPPP TRIM23 TXNDC9 TXNRD3 TYR UBE2V2 USP45 VAMP1 VCPIP1 VSTM2A WASF3 XPO6 ZDHHC2 ZFAND1 ZFHX3 ZNF384 ZNF652

Predicted targets, score 90 to 100 (68):
SLC45A1 GATA2 RIOK3 KIAA0232 GABRA4 MAML1 CNGA1 SOX2 ZC3H6 ZNF503 B3GNT5 C20H20ORF24 EGF WDR41 WDFY3 SGMS1 PAPPA WWOX CNKSR2 BAG2 PRDX3 CTBP2 SOCS6 SSR1 FBRSL1
SEMA3DL CNOT7 NCKAP1 SLC39A8 TMPRSS12 KCTD18 XKR6 PHF21A PPP1R9A JPH3 SCN8A PRKG1 COPS9 ASF1A LMO3 SVOPL ITGBL1 ONECUT2 CDCA7L CREBRF BCL11A PCDH17 PALM2AKAP2 COL2A1 NDUFAF7
POC1B REV1 AGGF1 NEURL1 ANAPC4 FSTL5 RBM38 TUBGCP5 NGB TOB2 MXD1 DDX25 ADAM23 RGS20 MED6 MASP2 ZDHHC21 KLHL31

Transcript models since retired from RefSeq, score 80 or more (205):
XM_001231776, XM_001234633, XM_003641695, XM_003642463, XM_004935074, XM_004935407, XM_004936887, XM_004936888, XM_004936892, XM_004937283, XM_004937284, XM_004937722, XM_004937723, XM_004937725, XM_004937731, XM_004937965, XM_004938282, XM_004938334, XM_004938336, XM_004940601, XM_004940602, XM_004941414, XM_004941803, XM_004942427, XM_004942633,
XM_004942686, XM_004943828, XM_004944449, XM_004948741, XM_004949600, XM_015272648, XM_015273860, XM_015273863, XM_015273871, XM_015274146, XM_015275609, XM_015275621, XM_015275671, XM_015275682, XM_015275891, XM_015276449, XM_015276456, XM_015276826, XM_015277237, XM_015278708, XM_015278828, XM_015278887, XM_015278888, XM_015278889, XM_015279854,
XM_015279914, XM_015280086, XM_015280105, XM_015280621, XM_015280708, XM_015281274, XM_015281278, XM_015281279, XM_015281920, XM_015281921, XM_015281935, XM_015281936, XM_015282565, XM_015282570, XM_015282582, XM_015283234, XM_015283741, XM_015283742, XM_015283773, XM_015284376, XM_015284635, XM_015284736, XM_015284737, XM_015285152, XM_015285153,
XM_015285154, XM_015285438, XM_015285439, XM_015285474, XM_015286095, XM_015286423, XM_015286653, XM_015286656, XM_015286694, XM_015287395, XM_015287408, XM_015287409, XM_015287410, XM_015287411, XM_015287413, XM_015287415, XM_015287416, XM_015287417, XM_015287418, XM_015287421, XM_015287423, XM_015287424, XM_015287426, XM_015287427, XM_015287428,
XM_015287429, XM_015287430, XM_015287440, XM_015287441, XM_015287680, XM_015288228, XM_015288302, XM_015288303, XM_015288648, XM_015288794, XM_015288799, XM_015288805, XM_015288813, XM_015289009, XM_015289010, XM_015289427, XM_015289428, XM_015289500, XM_015289831, XM_015289832, XM_015289942, XM_015289957, XM_015290136, XM_015290139, XM_015290140,
XM_015290143, XM_015290144, XM_015290145, XM_015290147, XM_015290476, XM_015290479, XM_015290480, XM_015290832, XM_015291089, XM_015291090, XM_015291091, XM_015291092, XM_015291093, XM_015291385, XM_015291415, XM_015291416, XM_015291708, XM_015291802, XM_015292274, XM_015292547, XM_015292884, XM_015293077, XM_015293079, XM_015293214, XM_015293216,
XM_015293289, XM_015293337, XM_015293371, XM_015293418, XM_015294701, XM_015295326, XM_015295327, XM_015295328, XM_015295800, XM_015295808, XM_015295814, XM_015295822, XM_015295825, XM_015296167, XM_015296168, XM_015296170, XM_015296171, XM_015296172, XM_015296173, XM_015296176, XM_015296177, XM_015296178, XM_015296180, XM_015296182, XM_015296183,
XM_015296185, XM_015296211, XM_015296683, XM_015296684, XM_015296685, XM_015296848, XM_015297371, XM_015297573, XM_015298735, XM_015298743, XM_015299835, XM_015300061, XM_015300062, XM_015300064, XM_015300066, XM_015300067, XM_015300068, XM_015300112, XM_015300196, XM_015300197, XM_015300258, XM_015300259, XM_015302207, XM_015302209, XM_415932,
XM_416410, XM_416421, XM_419593, XM_421946, XM_425704

microRNA: gga-miR-1787
